# positive regulation of interleukin-1 beta production (GO:0032731)

Organism: Rattus norvegicus
Source: miEAA, GO Annotations indirect mature

microRNAs (11):
rno-miR-344b-1-3p rno-miR-144-3p rno-miR-27a-3p rno-miR-98-5p rno-miR-124-3p rno-miR-195-5p rno-miR-17-5p rno-miR-141-3p rno-miR-181c-5p rno-miR-31a-5p rno-miR-199a-5p
